TRNT1
Homo sapiens, Harmonizome dataset Pathway Commons Protein-Protein Interactions

tRNA nucleotidyl transferase, CCA-adding, 1. The protein encoded by this gene is a CCA-adding enzyme which belongs to the tRNA nucleotidyltransferase/poly(A) polymerase family. This essential enzyme functions by catalyzing the addition of the conserved nucleotide triplet CCA to the 3' terminus of tRNA molecules. Mutations in this gene result in sideroblastic anemia with B-cell immunodeficiency, periodic fevers, and developmental delay. Alternative splicing results in multiple transcript variants. [provided by RefSeq, Dec 2014] (NCBI Entrez Gene Database, 51095)

Link: http://www.ncbi.nlm.nih.gov/gene/51095
Set type: interacting protein
Association: protein-protein associations from low-throughput or high-throughput protein-protein interaction data
Measurement: association by data aggregation

Genes (17):
- BASP1 (brain abundant membrane attached signal protein 1)
- CLNS1A (chloride nucleotide-sensitive channel 1A)
- CTBP2 (C-terminal binding protein 2)
- EZR (ezrin)
- GNPDA1 (glucosamine-6-phosphate deaminase 1)
- H2AZ1 (H2A.Z variant histone 1)
- H2AZ2 (H2A.Z variant histone 2)
- MC1R (melanocortin 1 receptor)
- OGFOD1 (2-oxoglutarate and iron dependent oxygenase domain containing 1)
- PYGL (glycogen phosphorylase L)
- RAD23A (RAD23 nucleotide excision repair protein A)
- TBCE (tubulin folding cofactor E)
- TXNDC17 (thioredoxin domain containing 17)
- UBA6 (ubiquitin like modifier activating enzyme 6)
- UBC (ubiquitin C)
- UBXN1 (UBX domain protein 1)
- USP5 (ubiquitin specific peptidase 5)
